Organism: Mus musculus
Source: CellMarker 2.0
Tissue: Skin
Condition: Squamous cell carcinoma(SCC)

Marker genes (1):
- Ptprc (protein tyrosine phosphatase receptor type C): reported as Cd45; experiment (PMID 31031009)

Cell type: Immune cell, Skin, Squamous cell carcinoma(SCC)
Cell Ontology: CL:0000738
Papers: Adaptive Immune Resistance Emerges from Tumor-Initiating Stem Cells. Cell 2019 (PMID 31031009)
